abnormal lung bud morphology
Mus musculus, Mouse Genome Informatics, Mammalian Phenotype annotations of single-gene genotypes

any structural anomaly of the primary outgrowth of the embryonic trachea i.e. blunt end of the respiratory diverticulum which grows ventrally out of the proximal end of the foregut, then extends caudally and divides into two, forming the anlage of a primary bronchus and all its branches

Identifier: MP:0010906
Synonyms: abnormal lung buds; abnormal primary lung bud morphology; abnormal tracheal bud morphology
Parent terms: is a abnormal lung development
Child terms with annotated genes: absent lung buds (2)

Genes whose perturbation gives this phenotype (4):
- Cilk1 (ciliogenesis associated kinase 1): Cilk1<tm1.1Zfu>/Cilk1<tm1.1Zfu> PMID:28380258
- Foxf1 (forkhead box F1): Foxf1<tm1Rhc>/Foxf1<+> PMID:11943666
- Stk11 (serine/threonine kinase 11): Stk11<tm1.1Gne>/Stk11<tm1.1Gne> PMID:23266956
- Tmtc3 (transmembrane and tetratricopeptide repeat containing 3): Tmtc3<Gt(JST185)Byg>/Tmtc3<Gt(JST185)Byg> PMID:21956870

Further genes annotated to more specific terms (2):
Fgf10, Rdh10
